Compound: D-Erythrose 4-phosphate
Species: Homo sapiens
Database: DSigDB
Evidence: text mining of abstracts

Genes named with it (2):
- NLK (nemo like kinase): PMID 20628759, 20628759, 24440856, 24440856, 24440856
- DDR2 (discoidin domain receptor tyrosine kinase 2): PMID 24909362, 23769379, 21219616, 24132392, 24132392
